Transcription factor: ZNF653 (zinc finger protein 653)
Species: Homo sapiens
Database: ChEA3 tissue library, muscle
Content: genes co-expressed with the factor in samples of this tissue

Co-expressed genes (300):
AUP1, ZNF446, CEP131, NOC4L, RNF25, GET3, ARMC7, LRRC45, UBE2M, PPAN, TEX264, RP11-15K19.2, UBE2J2, FARSA, PES1, PEX11G, ZNF775, TOR2A, XAB2, ZNF282, ZHX1-C8orf76, TRMT1, THOP1, TMEM39B, LRRC23,
PRRG2, DCTN2, XRCC1, STK11IP, PMF1-BGLAP, ARPC4-TTLL3, CAPN14, STK32C, LHPP, LENG1, PPP6R1, ZDHHC12, GMEB2, BRME1, RFX1, HAGHL, KRI1, ENKD1, DDRGK1, GPS1, CCDC124, PPFIA3, ATAD3A, NTHL1, NT5C3AP1,
ESS2, TARBP2, FBF1, COPE, RP11-497J7.2, ACTR5, ELL3, RP3-369A17.6, CCDC61, BDP1P, HROB, AC073109.2, TRPC4AP, PRMT1, FZR1, SAFB, NRBP1, CTU1, PPP2R1A, HLA-DOB, CCAR2, KHK, RUVBL2, DAZAP1, TRIM28,
ZNF513, ACTR1A, GAL3ST1, DALRD3, TFPT, AC008074.1, DDX54, AURKC, PTOV1, AAMP, NELFB, ZNF212, KIF17, PPP1R35, PAF1, ACP2, CTB-50L17.10, RP11-793H13.10, LEMD2, PCYT2, TCEA2, HSPBP1, LRWD1, CCDC102A, CXXC1,
GALK1, GNB2, AC002985.3, GPX4, DEAF1, PTPN23, TBL3, CHST10, RNF167, FBXL14, SNAPC4, PUSL1, DUS3L, PSME3, TRAPPC1, DCAF15, HMG20B, RBM42, SSRP1, RBM10, DOLPP1, CCDC9, WDR25, REEP4, SCAMP3,
CHERP, HCST, ZNF777, RHBDD3, INPP5E, PRCC, EIF2B4, HACL2, KLC2, CHCHD6, LONP1, RHPN1, YBX3, CNOT3, PEX14, FKBP8, TTLL1, MBD1, CYP2T1P, ST6GALNAC4, INO80B, SLC26A11, BRPF1, AATF, TYSND1,
E4F1, ATP6V0C, SCYL1, UPF1, TPRN, RPUSD1, FTSJ3, CABLES2, RAVER1, TUT1, KAT5, COPS6, FCN3, SLC6A13, NFKBIE, SH3GL1P3, INO80E, OTUD5, DTX2P1, TRMT2A, PRKRIP1, AKAP8L, ADPRS, TMEM147, TSEN34,
CLASRP, MIER2, USP20, PSME1, ATP13A1, KATNB1, UBA1, ZNF444, DPH7, ARHGEF16, ZBTB17, SCAF1, CSNK1G2, RMC1, PRPF31, PTDSS2, LRCH4, BCL2L12, ATG4B, CHAF1A, AARS1, BRAT1, RNF126, RANBP3, SLC27A4,
ZFYVE27, POMGNT1, DNM2, OCEL1, ADCK2, AC007192.4, UBE2Q1, GIT1, RFXANK, SCAP, RHOT2, JMJD4, ZFPL1, MEN1, CHURC1-FNTB, RANGAP1, DHRS13, TOE1, CNTROB, FAM110A, AC068533.7, PPP4C, MARK2, TMEM222, KIF7,
WBP2, ZNF34, NCKIPSD, ATP6V0B, NCOA5, GRK6, SUPT5H, SLC38A12, TOP3B, EIF4G1, TBC1D10B, SIRT6, USP5, RP11-762I7.5, RUSC1, ETV7, MFSD12, SLC66A1, SPATA2L, MPP2, SNX8, STOML2, CTDP1, RASSF7, COASY,
NELFE, NCAPH2, PIGQ, VPS16, PARP16, MED16, MAP7D1, OTUB1, MLLT1, TMEM129, CCDC47, CPSF1, HYAL3, NT5C, MCOLN1, TMCO6, SF3B2, VAC14, BSG, TMEM161A, ZNF335, PQBP1, TMEM259, P4HTM, PSMB7,
DTNB, GUK1, PUF60, AP2A2, MRPL28, CBX8, WDR18, B3GALT6, NAA80, UBTF, SMARCA4, RRP36, ADCK5, LRRC73, MON1A, NAPRT, FAM50A, AXIN1, TMEM198, MTMR14, PIH1D1, STARD3, TBC1D10A, POLD1, SCRIB
